regulation of double-strand break repair via homologous recombination (GO:0010569)
Caenorhabditis elegans, WormEnrichr library GO Biological Process AutoRIF Predicted zscore

Set type: genes predicted for the term from their co-expression with genes already linked to it

Genes (200):
rbg-3, pold-1, wdr-5.3, ptr-2, wee-1.3, cdc-25.1, hil-4, mip-2, memi-1, T22D1.5, C28A5.1, T05F1.2, T24D1.2, ntl-2.2, K09E3.7, such-1, C16C8.4, msh-6, D1044.6, F30F8.1, puf-11, erl-1, gld-3, D2023.6, F02E8.4,
gphr-1, him-3, gon-14, T13F2.6, fbxa-206, snpc-1.2, F41G3.6, xnd-1, dna-2, meg-2, rpap-2, uba-1, asps-1, memi-2, Y18D10A.11, xrep-4, dnj-5, har-2, patr-1, H04D03.2, fbf-1, sun-1, C45G9.2, nefr-1, Y43E12A.3,
oef-1, orc-1, R07B7.2, F18A1.7, C50E3.5, alg-5, B0261.7, ari-1.4, rcor-1, rev-3, dut-1, W05F2.6, nfx-1, lotr-1, glp-1, C55B7.11, hil-5, F52B5.2, R119.1, wago-1, F33G12.3, puf-7, ani-2, ints-2, F56C9.6,
K12D12.5, T12C9.7, marc-3, nxf-2, ZC308.4, bath-30, cpg-4, hpo-40, edc-3, puf-6, eco-1, ztf-15, xpf-1, H31G24.3, C27D9.1, daz-1, spn-4, zim-3, ima-2, egg-3, oma-2, hrpk-2, meg-4, natc-1, puf-8,
skr-17, tcab-1, vps-39, usip-1, mans-4, C47E12.2, fbxa-170, inx-14, fem-3, klc-1, cey-3, Y53C10A.6, ima-1, gldi-5, vps-33.2, abi-1, npp-22, atx-3, pash-1, rars-2, F54D5.9, usp28, mex-5, oops-1, R148.4,
K04F10.3, eif-2A, tbc-2, eri-1, zif-1, mbtr-1, C37C3.9, F33H2.2, trcs-1, Y24F12A.1, T10B11.8, czw-1, apc-10, F25H8.2, H14A12.3, fbxc-50, spd-2, fan-1, ufd-3, C17G10.1, mre-11, F23D12.2, mfsd-13.1, F26G1.1, inx-22,
hira-1, mjl-1, nish-1, Y47G6A.25, syp-5, ubxn-6, gla-3, syp-4, him-5, mip-1, C30G12.6, skpt-1, ZK616.5, ZC477.3, F55A12.5, rmh-1, cpb-3, ythc-2, snpc-1.1, C13G5.2, rde-3, W03C9.2, nos-1, C06A5.8, rtel-1,
szy-4, gna-2, ints-11, C08F8.3, deps-1, aka-1, bath-15, hop-1, zyg-11, pgap-1, rad-54.L, sqv-5, C16C8.12, meg-1, C01G8.1, W06B4.1, mex-6, puf-5, C50B6.3, ZK973.1, cyb-2.2, T14B4.3, gei-14, T10E9.2, C18F10.7
